GO term: dense core granule
Species: Canis lupus familiaris
Database: Gene Ontology annotations
Description: Electron-dense organelle with a granular internal matrix; contains proteins destined to be secreted.
Identifier: GO:0031045
Synonyms: dense core vesicle
Parent terms: is a secretory granule
Child terms with annotated genes: dense core granule membrane (1); dense core granule lumen (4); neuronal dense core vesicle (14)
Aspect: cellular component
Evidence codes: IBA biological aspect of ancestor; IEA electronic annotation

Genes annotated directly (4):
- SYT2 (synaptotagmin 2): is active in, IBA | located in, IEA
- SYT13 (synaptotagmin 13): is active in, IBA | located in, IEA
- RAP1A (RAP1A, member of RAS oncogene family): is active in, IEA
- SYT8 (synaptotagmin 8): is active in, IBA | located in, IEA

Genes annotated directly: located in, IEA (4):
SCG2, SYT1, SYT5, VPS13A

Further genes annotated to more specific terms (13):
- PENK (proenkephalin)
- BDNF (brain derived neurotrophic factor)
- DVL1 (dishevelled segment polarity protein 1)
- PLCB2 (phospholipase C beta 2)
- PDYN (prodynorphin)
- CHGA (chromogranin A)
- GNAI2 (G protein subunit alpha i2)
- ADRB2 (adrenoceptor beta 2)
- P2RX2 (purinergic receptor P2X 2)
- OPRD1 (opioid receptor delta 1)
- VPS13C (vacuolar protein sorting 13 homolog C)
- NPY (neuropeptide Y)
- GHRL (ghrelin and obestatin prepropeptide)
